mitochondrial short-chain enoyl-CoA hydratase 1 deficiency
Caenorhabditis elegans, Alliance of Genome Resources disease annotations

A mitochondrial metabolism disease characterized by a spectrum of phenotypes including delayed psychomotor development, neurodegeneration, increased lactic acid, brain lesions in the basal ganglia, and dystonia that has material basis in homozygous or compound heterozygous mutation in the ECHS1 gene on chromosome 10q26.3.

Identifier: DOID:0070540
Synonyms: ECHS1D; ECHS1-RELATED CONDITION; ECHS1-RELATED DISORDERS
Parent terms: is a autosomal recessive disease; is a lipid metabolism disorder; is a Leigh disease; is a amino acid metabolic disorder
Evidence codes: IEA electronic annotation

Associated genes (2):
- ech-6 (putative enoyl-CoA hydratase, mitochondrial): implicated via orthology, IEA based on ECHS1 (Hsa), Echs1 (Dme), Echs1 (Mmu)
- ech-7 (putative enoyl-CoA hydratase, mitochondrial): implicated via orthology, IEA based on ECHS1 (Hsa), Echs1 (Dme), Echs1 (Mmu)
